Jurona virus matrix protein
Homo sapiens, Enrichr library Virus-Host PPI P-HIPSTer 2020

Set type: human proteins that interact, or are predicted to interact, with a virus or viral protein
Resource: http://phipster.org/

Genes (33):
- YWHAZ (tyrosine 3-monooxygenase/tryptophan 5-monooxygenase activation protein zeta)
- RNPS1 (RNA binding protein with serine rich domain 1)
- SRC (SRC proto-oncogene, non-receptor tyrosine kinase)
- PARP1 (poly(ADP-ribose) polymerase 1)
- BARD1 (BRCA1 associated RING domain 1)
- ELAVL1 (ELAV like RNA binding protein 1)
- NBN (nibrin)
- ATM (ATM serine/threonine kinase)
- STAT3 (signal transducer and activator of transcription 3)
- SFN (stratifin)
- EZR (ezrin)
- BRCA1 (BRCA1 DNA repair associated)
- CSNK2A1 (casein kinase 2 alpha 1)
- XRCC1 (X-ray repair cross complementing 1)
- YWHAE (tyrosine 3-monooxygenase/tryptophan 5-monooxygenase activation protein epsilon)
- HGS (hepatocyte growth factor-regulated tyrosine kinase substrate)
- YWHAG (tyrosine 3-monooxygenase/tryptophan 5-monooxygenase activation protein gamma)
- RFC1 (replication factor C subunit 1)
- LIG4 (DNA ligase 4)
- PAXIP1 (PAX interacting protein 1)
- STAT1 (signal transducer and activator of transcription 1)
- APP (amyloid beta precursor protein)
- GRB2 (growth factor receptor bound protein 2)
- YWHAH (tyrosine 3-monooxygenase/tryptophan 5-monooxygenase activation protein eta)
- YWHAQ (tyrosine 3-monooxygenase/tryptophan 5-monooxygenase activation protein theta)
- UIMC1 (ubiquitin interaction motif containing 1)
- BAG3 (BAG cochaperone 3)
- MYH9 (myosin heavy chain 9)
- VCP (valosin containing protein)
- MSN (moesin)
- YWHAB (tyrosine 3-monooxygenase/tryptophan 5-monooxygenase activation protein beta)
- ECT2 (epithelial cell transforming 2)
- EPS15 (epidermal growth factor receptor pathway substrate 15)
